Organism: Homo sapiens
Source: Rat Genome Database disease ontology annotations
Evidence codes: IAGP association of genotype and phenotype

Genes annotated directly (1):
- HIKESHI (heat shock protein nuclear import factor hikeshi): IAGP from OMIM; IAGP from ClinVar PMID:25741868

Disease: hypomyelinating leukodystrophy 13
A hypomyelinating leukodystrophy characterized by autosomal recessive inheritance of infantile onset of delayed psychomotor development, axial hypotonia, and spasticity associated with delayed myelination and periventricular white matter abnormalities that has material basis in homozygous mutation in the C11ORF73 gene on chromosome 11q14.
Identifier: DOID:0060795
Synonyms: HIKESHI-RELATED CONDITION; HLD13
Parent terms: is a autosomal recessive disease; is a hypomyelinating leukodystrophy
